16597596-TableS3-1
Homo sapiens, Harmonizome dataset GeneSigDB Published Gene Signatures

Study: PMID:16597596
Link: http://genesigdb.org/genesigdb/signaturedetail.jsp?signatureId=16597596-TableS3-1
Set type: PubMedID
Association: gene-PubMedID associations by PubMedID of publication reporting gene signature
Measurement: association by data aggregation

Genes (49):
ADM ALDH2 APP BCL6 BST1 CALCOCO2 CAPZB CASP3 CAT CD1D CKAP4 COL4A5 CXCL2 DYNC2LI1 EFR3A FGL2 FTO GMFB GSTM5 HCK HLA-A HLA-B HLA-DMB HLA-DPA1 HLA-DPB1
HLA-DQB1 HLA-DRA HLA-DRB3 HOXA10 IMPA1 KLF9 LTBP1 MYB MYOF NCF2 PBX3 PECAM1 PICALM POLR2B RAB31 RASGRP3 RO60 RRAGD SERPINB6 SLC12A2 SLC35G6 SMC4 TP53BP2 USP24
